Gene set: spinal meningioma
Species: Homo sapiens
Database: Harmonizome dataset DISEASES Text-mining Gene-Disease Association Evidence Scores
Set type: disease
Association: gene-disease associations from automated text-mining of biomedical literature
Measurement: association by text-mining

Genes (12):
CYP4F22, NF2, SMARCE1, CBL, PGR, IGF2, CHGA, NF1, SST, ENO2, TG, CDH1
